Organism: Homo sapiens
Source: Harmonizome
Gene-phenotype associations extracted from published GWAS by automated text-mining

Hyperoxaluria, Primary: AGXT, GRHPR, HOGA1
Fibromatosis, Aggressive: APC, CTNNB1, KIT, SERPINE1
Religion and Psychology: DRD4
Ventricular Dysfunction, Right: ACE, HIF1A
Leukoencephalitis, Acute Hemorrhagic: F2, F5, MTHFR
DNA Virus Infections: HFE
Temperature Sense: DRD4
Back Injuries: MMP3, VDR
Factor XI Deficiency: F11
  OMIM mapping confirmed by DO. [SN]. (Human Disease Ontology, DOID_2229)
Paramyxoviridae Infections: APOE
Ichthyosis: FLG
  An abnormality of the skin characterized the presence of excessive amounts of dry surface scales on the skin resulting from an abnormality of keratinization. (Human Phenotype Ontology, HP_0008064)
Steroid Metabolism, Inborn Errors: LDLR
Diabetes Insipidus, Nephrogenic: AVPR2
Fever of Unknown Origin: HBA1
  Fever in which the etiology cannot be ascertained. (Experimental Factor Ontology, EFO_0003952)
Common Bile Duct Neoplasms: BRAF, HRAS, KRAS, NRAS, PIK3CA
Abortion, Missed: MDM2, TP53
Mycoplasma Infections: NLRP3, TLR1, TLR2, TLR4, TLR6
Muscular Disorders, Atrophic: AR
Central Nervous System Vascular Malformations: ACVRL1, ENG, F2, F5
Leukemia, B-Cell, Acute: FLT3, KRAS, MTHFR, PRF1, PTPN11
Muscle Hypotonia: F2, F5, IL6, MT-TL1, MTHFR, TNF
  Muscular hypotonia is an abnormally low muscle tone (the amount of tension or resistance to movement in a muscle), often involving reduced muscle strength. Hypotonia is characterized by a diminished resistance to passive stretching. (Human Phenotype Ontology, HP_0001252)
Microcephaly: ASPM, CDK5RAP2, CPAP, DPP6, MCPH1, MECP2
  OMIM mapping confirmed by DO. [SN]. (Human Disease Ontology, DOID_10907)
Disseminated Intravascular Coagulation: F5, SERPINE1
Coffin-Lowry Syndrome: COL2A1, RPS6KA3, WRN
  OMIM mapping confirmed by DO. [SN]. (Human Disease Ontology, DOID_3783)
Sex Chromosome Disorders of Sex Development: AR, CDY1, DAZ1, DAZ2
Vestibulocochlear Nerve Diseases: GJB2, GJB6
Epidermodysplasia Verruciformis: IL10, TP53
  An autosomal recessive disease that results_in skin squamous cell carcinoma located_in skin, associated with a high risk of carcinoma. It is characterized by abnormal susceptibility to human papillomaviruses of the skin and has_symptom lesions on the body. (Human Disease Ontology, DOID_13777)
Tuberculosis, Spinal: CCL2, VDR
Cystadenocarcinoma: CYP1A1, KRAS
  An adenocarcinoma that derives_from epithelial cells originating in glandular tissue, in which cystic accumulations of retained secretions are formed. (Human Disease Ontology, DOID_3111)
Arthritis, Experimental: MOK

Collection: HuGE Navigator Gene-Phenotype Associations
